# Generalized Arterial Calcification of Infancy, 1

Organism: Homo sapiens
Source: Rat Genome Database disease ontology annotations
Evidence codes: IAGP association of genotype and phenotype

Genes annotated directly (1):
- ENPP1 (ectonucleotide pyrophosphatase/phosphodiesterase 1): IAGP from ClinVar; IAGP from ClinVar PMID:10480624; IAGP from ClinVar PMID:12881724; 9 more | susceptibility, IAGP from OMIM

Identifier: DOID:9006958
Synonyms: GACI1
Parent terms: is a arterial calcification of infancy
